# Gja1

Organism: Mus musculus
Source: miEAA, miRTarBase mature

microRNAs (8):
mmu-miR-181a-5p, mmu-miR-19b-3p, mmu-miR-1a-3p, mmu-miR-206-3p, mmu-miR-222-3p, mmu-miR-324-3p, mmu-miR-425-5p, mmu-miR-7b-5p
